Organism: Xenopus laevis
Source: Alliance of Genome Resources disease annotations
Evidence codes: IEA electronic annotation

Associated genes (1):
- m1ap.L (meiosis 1 associated protein L homeolog): implicated via orthology, IEA based on M1AP (Hsa)

Disease: spermatogenic failure 48
A spermatogenic failure that is characterized by impaired spermatogenesis, primarily occurring at meiosis that has material basis in homozygous or compound heterozygous mutation in M1AP on chromosome 2p13.1.
Identifier: DOID:0112176
Synonyms: M1AP-related condition; SPGF48
Parent terms: is a autosomal recessive disease; is a spermatogenic failure; is a azoospermia
